# intellectual developmental disorder, autosomal recessive 69

Organism: Homo sapiens
Source: GenCC gene-disease validity submissions

Genes (1):
- ZBTB11 (zinc finger and BTB domain containing 11): limited (autosomal recessive, Ambry Genetics); strong (autosomal recessive, Labcorp Genetics (formerly Invitae)) PMID:29893856; strong (autosomal recessive, PanelApp Australia) PMID:29893856; strong (autosomal recessive, G2P) PMID:29893856 PMID:31130284; 1 more

Identifier: MONDO:0032715
